Life stage: 118 min post first-cleavage Ce
Species: Caenorhabditis elegans
Database: WormBase development annotations
Description: The time period encompassing the 118th minute post first cleavage at 20 Centigrade with respect to Sulston's lineage tree.
Identifier: WBls:0000229
Parent terms: is a occurrent; is a C. elegans life stage occurring during gastrulation; part of gastrulating embryo Ce

Genes expressed at this stage: WBPaper00040986 (31):
- med-2 (GATA-type domain-containing protein)
- his-72 (Histone H3.3 type 2)
- aptf-4 (Transcription factor aptf-4)
- hsp-3 (Heat shock 70 kDa protein C)
- hnd-1 (Hand transcription factor 1)
- lsy-27 (Zinc finger protein lsy-27)
- ref-1 (Regulator of fusion ref-1)
- eor-1 (C2H2-type domain-containing protein;Zinc finger protein)
- tbx-37 (T-box protein 37)
- hlh-1 (Myoblast determination protein 1 homolog)
- sdz-38 (C2H2-type domain-containing protein)
- B0310.2 (C2H2-type domain-containing protein;Putative zinc finger protein B0310.2)
- tbx-11 (Putative T-box protein 11)
- F38C2.7 (C3H1-type domain-containing protein)
- sdz-28 (BTB domain-containing protein)
- egl-27 (Egg-laying defective protein 27;GATA-type domain-containing protein)
- pal-1 (Homeobox protein pal-1)
- tps-2 (Alpha,alpha-trehalose-phosphate synthase;Trehalose-6-phosphate phosphatase C-terminal domain-containing protein)
- nhr-2 (Nuclear hormone receptor family member nhr-2)
- hlh-26 (Helix-loop-helix protein 26)
- end-3 (GATA-type domain-containing protein)
- ZK185.1 (C2H2-type domain-containing protein;Coiled-coil domain-containing protein 52)
- nhr-25 (Nuclear hormone receptor family member nhr-25)
- hmg-11 (HMG)
- tbx-38 (T-box protein 38)
- pes-1 (Forkhead box protein pes-1)
- skr-8 (Skp1-related protein)
- pha-4 (Defective pharyngeal development protein 4)
- tbx-8 (T-box transcription factor tbx-8)
- sea-1 (T-box transcription factor 18)
- sdc-2 (Sex determination and dosage compensation protein sdc-2)
